microRNA set: deoxycytidine deaminase activity (GO:0047844)
Species: Mus musculus
Database: miEAA, GO Annotations indirect mature

microRNAs (5):
mmu-miR-30b-5p mmu-miR-155-5p mmu-miR-181b-5p mmu-miR-149-5p mmu-miR-19b-3p
